Oxidative phosphorylation (OXPATP)
Drosophila melanogaster, FlyBase metabolic pathways

Identifier: FBgg0002139
Parent terms: subgroup of Energy metabolism (ENERM)

Members (89):
ATPsynB, ATPsynbeta, ATPsynC, ATPsynCF6, ATPsynD, ATPsyndelta, ATPsynE, ATPsynF, ATPsynG, ATPsyngamma, ATPsynO, CG40472, COX4, COX5A, COX5B, COX6B, COX7A, COX7AL2, COX7B, COX7C, COX8, cype, Cyt-c-p, Cyt-c1, levy,
mt:ATPase6, mt:ATPase8, mt:CoI, mt:CoII, mt:CoIII, mt:Cyt-b, mt:ND1, mt:ND2, mt:ND3, mt:ND4, mt:ND4L, mt:ND5, mt:ND6, ND-13A, ND-13B, ND-15, ND-18, ND-19, ND-20, ND-23, ND-24, ND-30, ND-39, ND-42, ND-49,
ND-51, ND-75, ND-ACP, ND-AGGG, ND-ASHI, ND-B12, ND-B14, ND-B14.5A, ND-B14.5B, ND-B14.7, ND-B15, ND-B16.6, ND-B17, ND-B17.2, ND-B18, ND-B22, ND-B8, ND-MLRQ, ND-MNLL, ND-MWFE, ND-PDSW, ND-SGDH, NdufA3, NdufV3, Neb-cGP,
NP15.6, ox, RFeSP, SdhA, SdhB, SdhC, SdhD, sun, UQCR-11, UQCR-14, UQCR-6.4, UQCR-C1, UQCR-C2, UQCR-Q
